Transcription factor: FOXB2 (forkhead box B2)
Species: Homo sapiens
Database: ChEA3 tissue library, hematopoietic
Content: genes co-expressed with the factor in samples of this tissue

Co-expressed genes (300):
RP5-1004I9.2, TUBB3P2, AP002530.2, RP11-157L3.3, RP5-1051D14.2, RP11-536C10.5, RP11-132E11.3, RP11-59E19.3, VN1R51P, RP3-455E7.1, OR7A1P, GCSHP4, CFAP144P2, TMEM201, OR5D14, KRT27, RPL23AP90, ZYG11AP1, RP11-102M11.1, FMO5, LHPP, RPL13AP17, SPRR1A, RANP7, CNN2P3,
TMEM51, RNF19BPY, OR5AP1P, ST3GAL6, KLK10, CCDC78, CBLN2, RP11-490P13.2, EPYC, GPT2, NIPSNAP1, CSPG4P3Y, MTND1P36, CSPG4P4Y, TAS2R30, FUT9, MTCYBP8, RP5-947P14.2, RPS8P10, AFMID, RP5-1108M17.5, ARMH4, RP11-267M23.6, RP11-321E2.7, DECR1,
RP11-437B10.1, GOLGA2P3Y, RP11-983G14.3, MAPK4, RP11-1082I11.2, PLB1, C1orf94, RP11-410C4.1, PSMD7P1, RPS26P30, SCAND2P, AKR1C4, CDC6, DNAI3, CH17-5A7.1, OST4, RP11-323A7.1, RP11-229P13.2, POU5F1P3, SFXN3, STAG3L4, RP11-364M6.1, AC138969.4, RP11-362F19.2, SLC35F1,
KIAA2013, RP13-644M16.1, RP11-289A15.1, COX14, H3C8, OR13C5, CYCSP20, RP4-764D2.1, MTND5P29, YWHAEP7, DCANP1, SEC14L6, RP11-316M21.9, RP11-1212A22.4, CCDC87, UTP11, RRP12, EXOC3L2, RP11-359P18.7, RP11-15E1.6, CYBC1, SMARCE1P2, NFKBIB, CSN3, PITX3,
TNIK, RP4-785G19.2, RP11-241F15.9, HAGHL, NF1P12, GARNL3, HEMK2, CFAP74, AC110754.3, ELAC2, IRF3, AC005014.5, DCTN6, GON7, PKD1L3, AC069542.1, RPSAP73, CARS2, RNF223, LMO1, NBPF3, GAPDHP51, GS1-542M4.3, HMGN2P11, TOR4A,
SLC16A12, CH17-472G23.2, RPSAP42, PSMD11, FBLN1, SRRM4, AC093162.3, VDR, RP5-905H7.4, RP4-810F7.1, RP11-361A23.1, OR4F6, OR10B1P, RP11-565H13.3, AC037482.2, OR51C4P, NATP, CICP19, HPRT1P1, KRT19P6, DYNLRB2, FTMT, AC004022.8, RP11-633G11.1, SPATA31D3,
PPP1R3E, CSGALNACT1, RP1-272E8.2, ATP5MC1P7, GMCL2, TBC1D3K, OR7E110P, MYL12BP3, CTD-2651C21.3, TRIM46, TMEM239, NLRP3, RP11-347C12.12, RPS15P9, UBE2U, TSR3, AC244489.1, SPNS3, DRD4, EMBP1, NBPF21P, STK24, IGSF11, UGT2B25P, CATSPER2,
SACK1G, NT5C1B, CEP85L, NFAT5, YBX1P9, WWP2, RPL37P3, STARD6, NPIPA8, LRRCC1, RP11-403I13.4, SEPHS2, RPS12P26, RP11-304F15.5, RP11-10A14.8, TMEM134, RP11-292B8.2, DAPK1, CDC27P1, TBC1D3B, AIMP1P2, MRPL38, BAX, OGFOD1, CCDC157,
RPL23AP14, TRPM1, HNRNPA3P10, RP11-215H18.5, RBIS, MEP1A, PRR15L, PGAM5P1, TMEM151A, RFTN2, RP11-321E2.2, WDR4, CACNB4, RP11-177C12.4, RP11-61D1.3, DIO1, ACTL11P, IFRD2, MTND4P3, TGIF2P1, MTNR1B, ARHGAP17, MYOZ1, NPIPA7, EIF5AP3,
OGG1, AIG1, PTCHD3P3, SAMHD1, PRYP1, CYP2B6, RP11-321E2.8, RP11-536C10.14, CDCA7, ZDHHC4P1, GATC, PRSS58, ABHD17AP3, SPAAR, CTD-2160D9.1, KIF18BP1, AC114755.5, KCNG1, CTB-63M22.1, SLC33A1, GPR179, GVQW1, ATP10A, PIKFYVE, COX7B,
GLULP6, PPP1R8, COX17, TDP1, CLDN11, ENPP6, AK3P2, GABARAP, ZNF726, SLC35D3, VDAC2P4, FLT3, FAM90A1, RAB32, RPL37AP1, NUDT9, PDE1C, MRPL37, PKD2L1, BTNL9, RPS4XP17, MSNP1, TMPRSS3, RP11-787D11.1, ADGRF2P,
OR4F28P, ILF2P1, SLC2A4RG, GPX2, RNF216P1, AC010091.1, GYG1P3, POLD3, FOXJ3, RP11-38O23.3, RUNDC3B, CTD-2116N17.1, G6PC2, ARF3, KDELR1, TRMU, SURF6, GOLGA7B, HHIPL1, TNFRSF9, CTB-159G17.3, TMCO5A, CDK19, NOP2, RPL5P31
